# PMC4480957-1471-2164-16-S8-S4-S1.pdf-2-C9orf96 STKLD1

Organism: Homo sapiens
Source: Enrichr library Rummagene kinases
Set type: gene sets mined from supplementary tables of open-access papers
Resource: https://rummagene.com/

Genes (23):
BUD13 UBE2Z MORF4L1 SMARCA4 IFIT1B NT5C2 CACFD1 TTLL6 PEMT ATP5MC1 P2RX7 SNF8 DCPS SMG6 KANK2 CHRNA3 RAI1 CTSH REXO4 ADAMTS7 APOA4 IFIT1 GIP

Study: PMC4480957
